# positive regulation of chromatin organization

Organism: Homo sapiens
Source: Gene Ontology annotations
Aspect: biological process
Evidence codes: IMP mutant phenotype

Any process that activates or increases the frequency, rate or extent of chromatin organization.

Genes annotated directly (1):
- TAL1 (TAL bHLH transcription factor 1, erythroid differentiation factor): involved in, IMP PMID:20855495

Further genes annotated to more specific terms (2):
CDK2, TPR

Identifier: GO:1905269
Synonyms: positive regulation of chromatin organisation; positive regulation of establishment or maintenance of chromatin architecture; up regulation of chromatin organisation; up regulation of chromatin organization; up regulation of establishment or maintenance of chromatin architecture; up-regulation of chromatin organisation
Parent terms: is a regulation of chromatin organization; is a positive regulation of chromosome organization
Regulates: positively regulates chromatin organization
Child terms with annotated genes: positive regulation of heterochromatin organization (2)
